regulation of skeletal muscle cell differentiation
Homo sapiens, Harmonizome dataset GO Biological Process Annotations 2015

Any process that modulates the frequency, rate or extent of skeletal muscle cell differentiation. (Gene Ontology, GO_2001014)

Link: http://amigo.geneontology.org/amigo/term/GO:2001014
Set type: biological process

Genes (15):
- S100B (S100 calcium binding protein B)
- MEF2C (myocyte enhancer factor 2C)
- GPC1 (glypican 1)
- MSTN (myostatin)
- DDX5 (DEAD-box helicase 5)
- TBX1 (T-box transcription factor 1)
- NR1D2 (nuclear receptor subfamily 1 group D member 2)
- KLHL41 (kelch like family member 41)
- MYOCD (myocardin)
- CYP26B1 (cytochrome P450 family 26 subfamily B member 1)
- DDX17 (DEAD-box helicase 17)
- SIX1 (SIX homeobox 1)
- UQCC2 (ubiquinol-cytochrome c reductase complex assembly factor 2)
- SIX4 (SIX homeobox 4)
- BMAL1 (basic helix-loop-helix ARNT like 1)
